Disease: De Lange Syndrome
Species: Homo sapiens
Database: Comparative Toxicogenomics Database
Identifier: MESH:D003635

Marker or mechanism genes (5):
- BRD4 (bromodomain containing 4): PMID 29379197
- NIPBL (NIPBL cohesin loading factor): PMID 19763162, 19886366, 29379197
- RAD21 (RAD21 cohesin complex component): OMIM 614701
- SMC1A (structural maintenance of chromosomes 1A): OMIM 300590
- SMC3 (structural maintenance of chromosomes 3): OMIM 610759
